Organism: Caenorhabditis elegans
Source: WormEnrichr library Phenotypes WormBase 2018
Set type: genes associated with a phenotype

Genes (30):
- php-3 (Homeobox protein php-3)
- let-502 (Rho-associated protein kinase let-502)
- dpy-22 (Mediator of RNA polymerase II transcription subunit 12)
- vab-7 (Homeobox protein vab-7)
- vab-2 (Ephrin RBD domain-containing protein)
- mum-1
- let-725
- F10C1.15 (ncRNA)
- apr-1 (Adenomatous polyposis coli protein;Adenomatous polyposis coli protein-related protein 1)
- din-1 (Daf-12-interacting protein 1)
- vab-19 (ANK_REP_REGION domain-containing protein)
- pvl-4
- cacn-1 (Splicing factor Cactin)
- aptf-2 (Transcription factor aptf-2)
- nob-1 (Homeobox protein nob-1)
- spon-1 (Spondin-1)
- mum-2
- ceh-13 (Homeobox protein ceh-13)
- pat-2 (Integrin alpha pat-2)
- ifb-1 (Intermediate filament protein ifb-1)
- pxn-2 (Peroxidasin homolog pxn-2)
- mel-11 (cGMP-dependent protein kinase interacting domain-containing protein)
- vab-3 (Paired box protein 6 homolog)
- egl-27 (Egg-laying defective protein 27;GATA-type domain-containing protein)
- lin-30
- mum-3
- hmp-2 (Armadillo/beta-catenin-like repeat protein;Beta-catenin-like protein hmp-2)
- mel-26 (Protein maternal effect lethal 26;Protein roadkill)
- egl-18 (Putative transcription factor egl-18)
- lin-40 (DIOX_N domain-containing protein;ELM2 domain-containing protein)

Set: organism morphology variable WBPhenotype:0000409
